# PTPRZ1

Organism: Homo sapiens
Source: miEAA, NPInter mature

microRNAs (54):
hsa-miR-10b-3p, hsa-miR-1183, hsa-miR-1184, hsa-miR-1205, hsa-miR-122-3p, hsa-miR-1257, hsa-miR-125a-3p, hsa-miR-126-3p, hsa-miR-1262, hsa-miR-1267, hsa-miR-138-1-3p, hsa-miR-138-2-3p, hsa-miR-143-3p, hsa-miR-144-3p, hsa-miR-154-3p, hsa-miR-16-1-3p, hsa-miR-17-3p, hsa-miR-194-5p, hsa-miR-200b-3p, hsa-miR-200c-3p, hsa-miR-217-5p, hsa-miR-3074-3p, hsa-miR-3145-3p, hsa-miR-3155a, hsa-miR-3163,
hsa-miR-3190-5p, hsa-miR-3202, hsa-miR-338-3p, hsa-miR-33a-3p, hsa-miR-34b-3p, hsa-miR-34c-3p, hsa-miR-382-3p, hsa-miR-409-3p, hsa-miR-4255, hsa-miR-429, hsa-miR-4307, hsa-miR-449a, hsa-miR-449b-3p, hsa-miR-449c-3p, hsa-miR-484, hsa-miR-487a-3p, hsa-miR-496, hsa-miR-509-3-5p, hsa-miR-509-3p, hsa-miR-568, hsa-miR-574-3p, hsa-miR-653-5p, hsa-miR-7-2-3p, hsa-miR-759, hsa-miR-765,
hsa-miR-802, hsa-miR-889-3p, hsa-miR-934, hsa-miR-944
